Organism: Sus scrofa
Source: Gene Ontology annotations
Aspect: biological process
Evidence codes: IBA biological aspect of ancestor; IEA electronic annotation

Genes annotated directly (1):
- BAIAP3 (BAI1 associated protein 3): involved in, IBA; IEA

Further genes annotated to more specific terms (1):
RAB3A

GO term: regulation of dense core granule exocytosis
Any process that modulates the frequency, rate or extent of dense core granule exocytosis.
Identifier: GO:1905413
Synonyms: regulation of dense core vesicle exocytosis
Parent terms: is a regulation of calcium ion-dependent exocytosis
Regulates: regulates dense core granule exocytosis
Child terms with annotated genes: regulation of presynaptic dense core granule exocytosis (1)
